Organism: Drosophila melanogaster
Source: FlyEnrichr library GO Biological Process GeneRIF
Set type: genes linked to the term through PubMed papers that mention both

Genes (11):
iav, IP3K1, NaCP60E, nan, nompC, Orco, Piezo, ppk28, sesB, slo, subdued

Gene list: cellular response to calcium ion (GO:0071277)
